# PMC7730811-13148 2020 983 MOESM1 ESM.xlsx-Table S13C HNF4A Targets Genes-Table S13C HNF4A Targets Genes HNF4A

Organism: Homo sapiens
Source: Enrichr library Rummagene transcription factors
Set type: gene sets mined from supplementary tables of open-access papers
Resource: https://rummagene.com/

Genes (55):
- A1CF (APOBEC1 complementation factor)
- ACOT13 (acyl-CoA thioesterase 13)
- ACY1 (aminoacylase 1)
- ADH1A (alcohol dehydrogenase 1A (class I), alpha polypeptide)
- ADH1B (alcohol dehydrogenase 1B (class I), beta polypeptide)
- ADH1C (alcohol dehydrogenase 1C (class I), gamma polypeptide)
- AXIN2 (axin 2)
- CAMK2D (calcium/calmodulin dependent protein kinase II delta)
- CD46 (CD46 molecule)
- CDK5RAP3 (CDK5 regulatory subunit associated protein 3)
- CNOT11 (CCR4-NOT transcription complex subunit 11)
- COX11 (cytochrome c oxidase copper chaperone COX11)
- CROT (carnitine O-octanoyltransferase)
- DCAF11 (DDB1 and CUL4 associated factor 11)
- DSC2 (desmocollin 2)
- EPCAM (epithelial cell adhesion molecule)
- GAB1 (GRB2 associated binding protein 1)
- GSTK1 (glutathione S-transferase kappa 1)
- GUCY2C (guanylate cyclase 2C)
- HGD (homogentisate 1,2-dioxygenase)
- HNF4A (hepatocyte nuclear factor 4 alpha)
- ID1 (inhibitor of DNA binding 1)
- IRF6 (interferon regulatory factor 6)
- LSR (lipolysis stimulated lipoprotein receptor)
- MAP7 (microtubule associated protein 7)
- MPZL2 (myelin protein zero like 2)
- MS4A8 (membrane spanning 4-domains A8)
- NR5A2 (nuclear receptor subfamily 5 group A member 2)
- NUDT6 (nudix hydrolase 6)
- OGFOD2 (2-oxoglutarate and iron dependent oxygenase domain containing 2)
- PDK2 (pyruvate dehydrogenase kinase 2)
- PERP (p53 apoptosis effector related to PMP22)
- PHB1 (prohibitin 1)
- POLL (DNA polymerase lambda)
- PRKCZ (protein kinase C zeta)
- PRLR (prolactin receptor)
- PRRG2 (proline rich and Gla domain 2)
- QRSL1 (glutaminyl-tRNA amidotransferase subunit QRSL1)
- REPIN1 (replication initiator 1)
- RHPN2 (rhophilin Rho GTPase binding protein 2)
- RHPN2P1 (rhophilin Rho GTPase binding protein 2 pseudogene 1)
- RORC (RAR related orphan receptor C)
- SGK2 (serum/glucocorticoid regulated kinase 2)
- SOX9 (SRY-box transcription factor 9)
- SPATA2 (spermatogenesis associated 2)
- TADA1 (transcriptional adaptor 1)
- TDRD3 (tudor domain containing 3)
- TFAP4 (transcription factor AP-4)
- TMEM176A (transmembrane protein 176A)
- UGT1A10 (UDP glucuronosyltransferase family 1 member A10)
- UGT1A7 (UDP glucuronosyltransferase family 1 member A7)
- UGT1A8 (UDP glucuronosyltransferase family 1 member A8)
- UGT1A9 (UDP glucuronosyltransferase family 1 member A9)
- USP30 (ubiquitin specific peptidase 30)
- ZFP64 (ZFP64 zinc finger protein)

Study: PMC7730811
